Organism: Homo sapiens
Source: Rat Genome Database disease ontology annotations
Evidence codes: EXP inferred from experiment; IAGP association of genotype and phenotype

Genes annotated directly (3):
- CAPN10 (calpain 10): EXP from CTD; IAGP from ClinVar; IAGP from OMIM; 3 more
- INS (insulin): IAGP from ClinVar PMID:20133622; IAGP from ClinVar PMID:25741868
- LIPC (lipase C, hepatic type): IAGP from ClinVar PMID:12777476

Disease: Type 2 Diabetes Mellitus 1
Identifier: DOID:9007279
Synonyms: NIDDM1; noninsulin-dependent diabetes mellitus 1; T2D1
Parent terms: is a type 2 diabetes mellitus
